Organism: Homo sapiens
Source: TransmiR v3, ChIP-seq

Level 1: binding at a predicted promoter (1):
hsa-mir-12136

Level 2: binding at a promoter supported by high-throughput data (2):
hsa-mir-612, hsa-mir-937

Transcription factor: ZC3H10 (zinc finger CCCH-type containing 10)
